Organism: Bos taurus
Source: Gene Ontology annotations
Aspect: molecular function
Evidence codes: IBA biological aspect of ancestor; IEA electronic annotation; ISS sequence or structural similarity

Genes annotated directly (7):
- CREG1 (cellular repressor of E1A stimulated genes 1): enables, IEA
- IGF1: enables, IEA; ISS; IBA
- IGF2: enables, IBA
- IRS1 (insulin receptor substrate 1): enables, IEA
- PIK3R1 (phosphoinositide-3-kinase regulatory subunit 1): enables, ISS
- SOCS1 (suppressor of cytokine signaling 1): enables, IEA
- YWHAG (tyrosine 3-monooxygenase/tryptophan 5-monooxygenase activation protein gamma): enables, ISS

GO term: insulin-like growth factor receptor binding
Binding to an insulin-like growth factor receptor.
Identifier: GO:0005159
Synonyms: IGF receptor binding
Parent terms: is a signaling receptor binding
